genitalia morphogenesis
Homo sapiens, Harmonizome dataset GO Biological Process Annotations

The process in which the anatomical structures of genitalia are generated and organized. The genitalia are the organs of reproduction or generation, external and internal. (Gene Ontology, GO_0035112)

Link: http://amigo.geneontology.org/amigo/term/GO:0035112
Set type: biological process
Association: gene-biological process associations from curated gene annotations
Measurement: association by literature curation

Genes (11):
- SYCP2 (synaptonemal complex protein 2)
- NIPBL (NIPBL cohesin loading factor)
- TP63 (tumor protein p63)
- TCF7 (transcription factor 7)
- FGF10 (fibroblast growth factor 10)
- KLHL10 (kelch like family member 10)
- CTNNB1 (catenin beta 1)
- RBP4 (retinol binding protein 4)
- LRP6 (LDL receptor related protein 6)
- TCF7L2 (transcription factor 7 like 2)
- ROR2 (ROR family WNT receptor 2)
